Organism: Homo sapiens
Source: miEAA, NPInter mature

microRNAs (26):
hsa-miR-761 hsa-miR-4314 hsa-miR-615-3p hsa-miR-1265 hsa-miR-4291 hsa-miR-326 hsa-miR-654-3p hsa-miR-107 hsa-miR-1227-3p hsa-miR-520g-3p hsa-miR-7-2-3p hsa-miR-922 hsa-miR-629-3p hsa-miR-25-3p hsa-miR-214-3p hsa-miR-186-3p hsa-miR-103a-2-5p hsa-miR-1286 hsa-miR-552-3p hsa-miR-635 hsa-miR-4269 hsa-miR-942-5p hsa-miR-330-3p hsa-miR-1184 hsa-miR-3185
hsa-miR-520h

microRNA set: ARPC5L
